Organism: Homo sapiens
Source: Harmonizome dataset TISSUES Text-mining Tissue Protein Expression Evidence Scores
Set type: tissue
Association: protein-tissue associations from automated text-mining of biomedical literature
Measurement: association by text-mining

Genes (226):
TAC1, VIP, GUCY2C, NPR1, NTS, CDK5RAP1, TACR2, PPP1R14A, NPY, HTR4, MLN, HTR3A, MRGPRF, GRP, TACR1, CALCA, DNAH8, P2RX1, NPS, MRGPRE, CCK, SST, CACNB3, TAS2R10, CHAT,
KNG1, SOCS2, ACHE, GAST, MLNR, SCN5A, MYLK, TACR3, GAL, MYLK3, ADRB3, PYY, CSN3, CNOT2, SLC18A3, PPP1R12A, GJA1, PLA2G4C, SCN3B, PPP1CB, CNR1, SLC8A2, NOL3, NPPC, AASDHPPT,
IL12A, TAC3, ADCY2, PTGR1, PTGS2, EDNRA, PPP1CA, NEDD8, CALM2, CALM3, CALM1, HMOX2, BARX2, IRAG1, INSL6, ENO2, SLC17A6, MPO, CCKAR, STOM, EDN1, OPRD1, CASS4, ENTPD1, TRPC7,
ETHE1, IGF1, NMU, HPD, PLCB3, PDE5A, PPP6C, ADM, SYP, PPP5C, PPP3CC, DAPK3, PPP2CB, NKX3-1, PPEF1, RND2, ADRA1D, KCNN3, SLC8A1, EDN2, TUBE1, PPP3CB, RBMS1, PLA2G5, F2RL1,
IGFBP5, PPP1CC, HRH3, BHLHE22, TH, TRPV1, PPP3CA, SERPINB3, NT5E, BCHE, KCNB2, KCNJ9, CRYGD, ANO1, GJB6, CHRM2, HDAC4, PPP4C, ARHGEF12, DECR1, PPP2CA, MMEL1, TEF, LAP3, IL1B,
ADRA1A, GIP, MYH11, GNAQ, CSK, P2RX3, ATP2B4, CRHR2, CAMP, P2RX2, NLE1, LAMA5, HTR1A, PLN, OXTR, PLA2G1B, BRS3, TBXA2R, ST8SIA4, RND3, CCL2, DBH, GLP1R, NPPA, HOXA4,
IL6, KIT, BLOC1S6, KLF9, TLR4, PNN, CACNA1C, KMT2A, F2R, KCNE2, PLCB1, DR1, PDZK1IP1, SLC25A19, ATP11A, ICAM1, CDH6, ADRB1, ADCYAP1, GDNF, ALB, P4HTM, ACTG2, P2RY2, CLDN11,
IL17C, RNPEP, LXN, MLYCD, HM13, SCTR, KCNH2, NANP, KCNJ5, KEL, HSH2D, RXFP1, PRKG1, FLOT1, P2RY6, UCP1, NKX2-5, ASPA, PTGIR, ASL, NME3, ANPEP, HRH1, PDYN, ADRB2,
KCNJ3, ATP2A1, MARK3, BDKRB1, ENTPD2, GSN, IFITM1, THOP1, ARF1, DLG1, NR2F2, TRPC5, RIPK4, LMNB1, PTK7, S100G, GCGR, KCNE1, PTGDS, SCN3A, ARHGEF1, NFKBIB, ASS1, NPR3, SCN2A,
PAEP

Gene set: muscular coat
An outer layer of smooth muscle surrounding a hollow or tubular organ as the bladder, esophagus, large intestine, small intestine, stomach, ureter, uterus, and vagina that often consists of an inner layer of circular fibers serving to narrow the lumen of the organ and an outer layer of longitudinal fibers serving to shorten its length. (BRENDA Tissue and Enzyme Source Ontology, BTO_0004838)
